Organism: Drosophila melanogaster
Source: Gene Ontology annotations
Aspect: biological process
Evidence codes: IBA biological aspect of ancestor; IDA direct assay; IEA electronic annotation; IGI genetic interaction; IMP mutant phenotype; TAS traceable author statement

Genes annotated directly (40):
- HSPC300 (Haematopoietic stem/progenitor cell protein 300): involved in, IMP PMID:17894861
- CASK (CASK): involved in, IMP PMID:24062638
- Nsf2 (N-ethylmaleimide-sensitive factor 2): involved in, IMP PMID:12150502
- Syn1 (Syntrophin-like 1): involved in, IGI with FB:FBgn0290174 PMID:20632467
- hiw (highwire): involved in, IMP PMID:10839352; TAS PMID:12490252; IMP PMID:16237161; IBA
- CaMKII (Calcium/calmodulin-dependent protein kinase II): involved in, IMP PMID:24062638; IMP PMID:27567686
- mir-8 (mir-8 stem loop): involved in, IMP PMID:23844193
- veli (veli): involved in, IMP PMID:20427642; IBA
- Rab8 (Rab8): involved in, IMP PMID:25800055
- Pi4KIIIalpha (Phosphatidylinositol 4-kinase III alpha): involved in, IMP PMID:20844206
- dysc (dyschronic): involved in, IMP PMID:25359729
- Akt (Akt kinase): involved in, IEA
- slo (slowpoke): involved in, IMP PMID:25359729
- pum (pumilio): involved in, IDA PMID:15541314
- Kat60 (Katanin 60): involved in, IMP PMID:24550114
- Syx4 (Syntaxin 4): involved in, IMP PMID:27223326
- Cdk5 (Cyclin-dependent kinase 5): involved in, IMP PMID:19263480
- mir-958 (mir-958 stem loop): involved in, IMP PMID:23844193
- PIP5K59B (Phosphatidylinositol 4-phosphate 5-kinase 59B): involved in, IMP PMID:20844206
- cup (cup): involved in, IMP PMID:26102195
- brat (brain tumor): involved in, IMP PMID:23884941
- Cul5 (Cullin 5): involved in, IMP PMID:21869472
- Tbce (Tubulin-binding cofactor E): involved in, IMP PMID:19297412
- spin (spinster): involved in, IMP PMID:12408844
- metro (menage a trois): involved in, IMP PMID:20427642
- ringer (ringmaker): involved in, IMP PMID:31156389
- Eps-15 (Epidermal growth factor receptor pathway substrate clone 15): involved in, IMP PMID:17620409
- mir-289 (mir-289 stem loop): involved in, IMP PMID:23844193
- futsch (futsch): involved in, IMP PMID:10839356; IMP PMID:15269269; IMP PMID:31156389
- Syn2 (Syntrophin-like 2): involved in, IGI with FB:FBgn0290174 PMID:20632467
- Fas2 (Fasciclin 2): involved in, IMP PMID:12151538
- unc-104 (uncoordinated-104): involved in, IEA
- Cul2 (Cullin 2): involved in, IMP PMID:21869472
- WASp (WASp): involved in, IDA PMID:20554864
- nwk (nervous wreck): involved in, IMP PMID:18498733; IMP PMID:18701694
- Cip4 (Cdc42-interacting protein 4): involved in, IDA PMID:20554864
- Cdc42 (Cell division cycle 42): involved in, IMP PMID:18701694; IDA PMID:20554864
- atl (atlastin): involved in, IMP PMID:19341724
- TBPH (TAR DNA-binding protein-43 homolog): involved in, IMP PMID:21412434
- kis (kismet): involved in, IMP PMID:25412171

Further genes annotated to more specific terms (82):
Abl Abp1 alpha-Spec Ank2 Arfip Arp2 Arp3 beta-Spec btl cac caz CG42638 cpb Csk Dad dbo dlg1 ena ewg Fak Fmr1 Fsn Galphao gbb gig
htl Itgbn LanA Liprin-gamma Mad Med mir-219 mir-315 mnb Mob2 Mob4 mr mTor nanos Nf1 nmo Octbeta1R Octbeta2R Pak Patr-1 Pi3K92E plum Rac1 Rae1 raptor
Rheb RhoGAP68F RhoGAP92B rictor sax scb Sdc Sec8 sgg simj Sin1 SkpA Smn Snx16 spartin spas spict Src42A Src64B stau stj Strip Synd Syp Tao
tkv trio Trpml Ube3a Vav wit wnd

GO term: regulation of synaptic assembly at neuromuscular junction
Any process that modulates the frequency, rate or extent of synaptic assembly at neuromuscular junctions.
Identifier: GO:0008582
Parent terms: is a regulation of developmental growth; is a regulation of synapse assembly; is a regulation of neuromuscular junction development
Regulates: regulates synaptic assembly at neuromuscular junction
Child terms with annotated genes: long-term strengthening of neuromuscular junction (2); negative regulation of synaptic assembly at neuromuscular junction (44); positive regulation of synaptic assembly at neuromuscular junction (45)
